Organism: Homo sapiens
Source: Probes & Drugs

Targets (5):
- CDK1 (cyclin dependent kinase 1): biochemical pActivity 5.78
- ABL1 (ABL proto-oncogene 1, non-receptor tyrosine kinase): biochemical pActivity 5.9
- AURKA (aurora kinase A): biochemical pActivity 6.48
- SRC (SRC proto-oncogene, non-receptor tyrosine kinase): biochemical pActivity 8.59
- CCNB1 (cyclin B1): biochemical pActivity 5.78

Compound: PD134500
